Organism: Mus musculus
Source: Enrichr library MGI Mammalian Phenotype 2017
Set type: genes associated with a phenotype

Genes (78):
- Ada (adenosine deaminase)
- Adar (adenosine deaminase, RNA-specific)
- Ahr (aryl-hydrocarbon receptor)
- Bcar1 (breast cancer anti-estrogen resistance 1)
- Bcs1l (BCS1 homolog, ubiquinol-cytochrome c reductase complex chaperone)
- Brd1 (bromodomain containing 1)
- Bsg (basigin)
- Cacna1i (calcium channel, voltage-dependent, alpha 1I subunit)
- Casp8 (caspase 8)
- Cbfb (core binding factor beta)
- Ccbe1 (collagen and calcium binding EGF domains 1)
- Cdh5 (cadherin 5)
- Ciapin1 (cytokine induced apoptosis inhibitor 1)
- Cnot3 (CCR4-NOT transcription complex, subunit 3)
- Crbn (cereblon)
- CSHL1
- Cxcr2 (C-X-C motif chemokine receptor 2)
- Dagla (diacylglycerol lipase, alpha)
- Dicer1 (dicer 1, ribonuclease type III)
- Dnmt3b (DNA methyltransferase 3B)
- Dusp1 (dual specificity phosphatase 1)
- Epor (erythropoietin receptor)
- Epo (erythropoietin)
- Ercc5 (excision repair cross-complementing rodent repair deficiency, complementation group 5)
- Fli1 (Fli1 proto-oncogene, ETS transcription factor)
- Fubp1 (far upstream element (FUSE) binding protein 1)
- Gata1 (GATA binding protein 1)
- Gata2 (GATA binding protein 2)
- Glb1 (galactosidase, beta 1)
- Glmp (glycosylated lysosomal membrane protein)
- Ikbkb (inhibitor of kappaB kinase beta)
- Jak2 (Janus kinase 2)
- Jarid2 (jumonji and AT-rich interaction domain containing 2)
- Jup (junction plakoglobin)
- Kat6a (K(lysine) acetyltransferase 6A)
- Kdm1a (lysine (K)-specific demethylase 1A)
- Klf1 (Kruppel-like transcription factor 1 (erythroid))
- Kras (Kras proto-oncogene, GTPase)
- Lhcgr (luteinizing hormone/choriogonadotropin receptor)
- Lhx2 (LIM homeobox protein 2)
- Lig1 (ligase I, DNA, ATP-dependent)
- Mapk14 (mitogen-activated protein kinase 14)
- Hgf (hepatocyte growth factor)
- Met (met proto-oncogene, receptor tyrosine kinase)
- Mthfd2 (methylenetetrahydrofolate dehydrogenase (NAD+ dependent), methenyltetrahydrofolate cyclohydrolase)
- Myb (Myb proto-oncogene, transcription factor)
- Mycn (Mycn proto-oncogene, bHLH transcription factor)
- Ncoa3 (nuclear receptor coactivator 3)
- Ncoa6 (nuclear receptor coactivator 6)
- Ncor1 (nuclear receptor co-repressor 1)
- Nfe2l1 (nuclear factor, erythroid derived 2,-like 1)
- Nodal (nodal growth differentiation factor)
- Pbrm1 (polybromo 1)
- Pdgfb (platelet derived growth factor subunit B)
- Pou2f1 (POU domain, class 2, transcription factor 1)
- Prex1 (phosphatidylinositol-3,4,5-trisphosphate-dependent Rac exchange factor 1)
- Prox1 (prospero homeobox 1)
- Ptpn11 (protein tyrosine phosphatase, non-receptor type 11)
- Raf1 (Raf1 proto-oncogene, serine/threonine kinase)
- Rb1 (RB transcriptional corepressor 1)
- Rdh10 (retinol dehydrogenase 10 (all-trans))
- Rps27l (ribosomal protein S27-like)
- Runx2 (runt related transcription factor 2)
- Rxra (retinoid X receptor alpha)
- Senp1 (SUMO1/sentrin specific peptidase 1)
- SIAH1
- Slc20a1 (solute carrier family 20, member 1)
- Snord116 (small nucleolar RNA, C/D box 116 cluster)
- Socs3 (suppressor of cytokine signaling 3)
- Spen (spen family transcription repressor)
- Tbx3 (T-box 3)
- Tmod3 (tropomodulin 3)
- Ube2g1 (ubiquitin-conjugating enzyme E2G 1)
- Ufl1 (UFM1 specific ligase 1)
- Xbp1 (X-box binding protein 1)
- Xpa (xeroderma pigmentosum, complementation group A)
- Ybx1 (Y box protein 1)
- Zfpm2 (zinc finger protein, multitype 2)

Gene set: MP:0000601 small liver
